Compound: PD229486
Species: Homo sapiens
Database: Probes & Drugs

Targets (5):
- KMT2A (lysine methyltransferase 2A): biochemical pActivity 4.5
- MAPT (microtubule associated protein tau): biochemical pActivity 5.65
- MEN1 (menin 1): biochemical pActivity 4.5
- TGR: biochemical pActivity 4.3
- THRB (thyroid hormone receptor beta): biochemical pActivity 7.45
